Organism: Homo sapiens
Source: miEAA, NPInter mature

microRNAs (2):
hsa-miR-3167 hsa-miR-876-5p

microRNA set: RP11-636O21.1
